Organism: Homo sapiens
Source: GenCC gene-disease validity submissions

Genes (1):
- MCM10 (minichromosome maintenance 10 replication initiation factor): moderate (autosomal recessive, ClinGen) PMID:15494305 PMID:25613900; limited (autosomal recessive, Labcorp Genetics (formerly Invitae)) PMID:32865517 PMID:33712616; moderate (autosomal recessive, PanelApp Australia) PMID:32865517 PMID:33712616

Disease: immunodeficiency 80 with or without congenital cardiomyopathy
Identifier: MONDO:0030266
